CTCF GM12868 HG19
Homo sapiens, ChEA3, ENCODE ChIP-seq library

Content: genes bound by the factor in one ENCODE ChIP-seq experiment

Putative targets (1325):
AAAS, AADAT, AANAT, AARS2, ABCA15P, ABCA17P, ABCA2, ABCC10, ABCD4, ABHD3, ABHD5, ABHD8, ABLIM3, ABR, ACAT1, ACBD7, ACCS, ACKR3, ACOT13, ACOT4, ACP2, ACTL8, ADAM17, ADAM32, ADAP1,
ADCK5, ADGRG3, ADGRG6, ADORA2B, ADPGK, ADPRS, ADSS2, AGAP2, AGFG1, AGO1, AHCY, AKAP1, ALCAM, ALDH5A1, ALG10, ALG13, ALG5, ALKBH1, ALKBH2, ALKBH5, ALOXE3, ALPL, AMDHD1, AMFR, ANAPC2,
ANKRD18DP, ANKRD2, ANKRD20A5P, ANKRD30BL, ANKRD31, ANKRD46, ANKRD52, ANKRD6, ANKRD63, ANO3, ANO6, ANP32B, ANTKMT, ANTXR1, ANXA2P2, ANXA7, AP2A2, AP4B1, AP4E1, APBA3, APBB2, API5, AQR, ARF4, ARHGAP22,
ARHGAP5, ARL2, ARL2-SNX15, ARL4A, ARL6IP1, ARL8B, ARMC12, ARMC5, ARPC3, ARV1, ARVCF, ASB2, ASB6, ASB8, ASF1A, ASIC1, ASNSD1, ATAD2B, ATG16L1, ATM, ATMIN, ATN1, ATP10D, ATP5MC2, ATP5MC3,
ATP5ME, ATP6V0A1, ATP6V1D, ATP6V1G2, ATXN7L1, AXIN1, B3GALT4, B3GLCT, B4GALNT1, BAK1, BATF2, BAZ2A, BBS10, BBS5, BCAS4, BCL2L1, BCL2L12, BCRP2, BDH2, BECN1, BEND3, BICRA, BIRC2, BIRC3, BLM,
BNIP1, BOD1L1, BOLA3, BOLA3-DT, BOLL, BPGM, BRAT1, BRD7, BTC, C1QBP, C1QL4, C1R, C1RL, C2CD4A, CA13, CAB39, CAB39L, CABP1, CADM1, CALB2, CALCOCO2, CAMK2D, CAMLG, CAPN1, CAPN5,
CAPZA2, CARM1, CASP10, CASP7, CASTOR3P, CATSPERD, CATSPERG, CBLN2, CBR4, CCBE1, CCDC142, CCDC144BP, CCDC149, CCDC59, CCDC6, CCDC63, CCDC7, CCDC83, CCN1, CCPG1, CCT2, CD274, CD80, CD82, CD8A,
CDC27, CDC37L1, CDC42BPG, CDC42SE1, CDC73, CDCA8, CDIPT, CDK17, CDKN2AIP, CDKN2C, CDS2, CEBPA, CEBPB, CELF1, CELF5, CENATAC, CENPF, CENPO, CEP120, CEP135, CEP350, CERCAM, CES3, CETN4P, CFAP251,
CFAP58, CGB1, CGB2, CHCHD10, CHD1L, CHD9, CHEK2, CHP1, CHRNA7, CIAO3, CIB2, CILK1, CISD3, CITED2, CLCF1, CLDN1, CLGN, CLOCK, CLTB, CLUL1, CNIH1, CNNM4, CNR1, COCH, COG2,
COG8, COIL, COL8A2, COMMD2, COMMD8, COMTD1, COPS7B, COQ10A, COQ10B, COQ6, CORO1C, COX15, CPE, CPEB3, CPNE2, CPNE4, CPSF1, CRACR2A, CRBN, CREB3L4, CREBBP, CREM, CRLF3, CRYBB2P1, CSK,
CSNK1A1, CSPP1, CT45A1, CT45A6, CT62, CTNNA2, CUL5, CUX1, CYB561D1, CYP4V2, CYP7B1, CYRIB, DAGLA, DBNDD1, DCLRE1B, DCTD, DCTN1, DDOST, DDX20, DDX46, DDX47, DDX6, DECR1, DEF6, DEF8,
DENND4B, DENND6B, DENR, DET1, DGAT1, DGAT2, DHRS13, DHRS7, DHTKD1, DHX34, DIP2A, DIP2B, DIRC3, DMAC2, DNAJC10, DNAJC11, DNAJC22, DNLZ, DNM1, DNMT3A, DOC2GP, DOCK6, DOP1A, DPH7, DPP8,
DPY19L1, DRC2, DTD1, DTWD2, DUSP11, DUSP18, DYNC2H1, DYNLL1, EARS2, ECD, ECE2, ECHDC2, ECI1, EDAR, EDN1, EEA1, EEF2K, EFHD1, EHD1, EHD2, EI24, EID2, EID2B, EIF1B, EIF2B4,
EIF2D, EIF3G, EIF4E2, EIF4EBP3, EIF5B, ELAPOR2, ELAVL4, ELMO1, ELOVL7, EMC9, EML3, EML5, ENDOG, ENOSF1, ENPP4, EOMES, EPB41L2, EPDR1, EPRS1, ERLIN2, ERMN, ERMP1, ERP29, ESAM, ESPL1,
EXD1, EXD3, EXOG, EXOSC6, EXT2, F11R, F2R, F5, FABP5, FADS1, FAF1, FAF2, FAM133B, FAM149B1, FAM161B, FAM162A, FAM171A2, FAM199X, FAM225A, FAM225B, FAM3C, FAM50B, FAM66B, FAM66C, FAM76A,
FAM8A1, FASN, FBXO34, FBXO4, FBXO43, FBXO45, FBXO6, FBXW5, FCHO2, FCHSD2, FEM1B, FGD6, FIBP, FITM2, FKBP7, FLNB, FLRT3, FLT3LG, FNDC5, FNTB, FOXA3, FRA10AC1, FRG1, FRS3, FSD1L,
FTSJ3, FUCA1, FUZ, FXN, FXR1, FYN, GAA, GABPB2, GALK1, GALNT10, GALNT14, GALNT18, GALNT4, GALT, GAPVD1, GAS2, GATA6, GATAD1, GBX1, GCHFR, GDF15, GDPD1, GEM, GEMIN4, GEMIN7,
GFM1, GGACT, GGNBP1, GGT7, GJC3, GLB1L3, GLIPR1L2, GLMN, GMPS, GOSR1, GOT2, GPATCH2, GPCPD1, GPKOW, GPR156, GPR160, GPSM2, GRAMD1C, GRIK4, GRK2, GRPR, GSTA4, GSTP1, GSTZ1, GTPBP10,
GUCY1B1, GUCY2EP, GUK1, GUSBP1, GUSBP2, GUSBP4, GYS1, H1-1, H4C4, HACD1, HACL1, HAUS6, HBQ1, HCG11, HCST, HDDC3, HECTD2, HIBCH, HIC1, HIF1AN, HINT1, HINT2, HINT3, HLA-L, HLCS,
HM13, HMSD, HNRNPLL, HNRNPUL1, HOOK2, HPD, HS1BP3, HS3ST1, HSBP1L1, HSD17B6, HSD3B7, HSPA2, HSPA4L, HSPA5, HSPH1, HTR1E, HTR7, HYKK, HYOU1, IBA57, IER2, IFFO1, IFI27L2, IFI35, IFT38,
IFT46, IFT70B, IGBP1, IGFBP4, IGSF11, IL12A, IL6, IL6R, IMP3, IMP4, INKA2, INO80D, INPP5D, INPP5E, INSYN2B, INTS1, IPO9, IQGAP2, IRAG1-AS1, IRAK2, IRAK4, IRF1, IRF9, ITFG1, ITGA1,
ITGA10, ITGA6, ITGB3, ITM2C, ITPK1, IVNS1ABP, IWS1, IZUMO4, JADE1, JAK2, KAT2B, KAT5, KCNH1, KCNT1, KCTD18, KCTD6, KDELR1, KDM3B, KHK, KIAA0040, KIAA1328, KIF21A, KIF9-AS1, KIFAP3, KIFBP,
KIZ, KLHDC9, KLHL12, KMT2E, KMT2E-AS1, KNL1, KRI1, KRTCAP2, KYNU, LACTB2, LAMC1, LAMC3, LASP1, LENG1, LHFPL7, LIMA1, LIMK2, LIN7B, LINC00240, LINC00466, LINC00482, LIX1, LMBR1L, LMBRD1, LMO1,
LMTK2, LPAR1, LRIF1, LRIG3, LRRC20, LRRC36, LRRC4C, LRRC59, LRRC71, LRRTM3, LSM11, LUC7L2, LXN, MACC1, MALL, MAML2, MAN2A1, MAP2K7, MAP3K20, MAP3K5, MAP4K5, MAP6D1, MAPK1, MAPK14, MAPK1IP1L,
MAPK8IP3, MAPT, MARCHF5, MARCHF7, MAST1, MAT2B, MB, MCIDAS, MCM3AP-AS1, MDC1, MDM2, MDN1, MDP1, MEAF6, MECR, MED12L, MED17, MED25, MED4, MEIS2, MELTF, MELTF-AS1, MEST, METAP1, METTL21A,
METTL2A, METTL2B, METTL5, MICAL1, MICAL3, MIEN1, MIF4GD, MINDY2, MIPEP, MIR100HG, MIR1260B, MIR130A, MIR1322, MIR138-1, MIR148A, MIR152, MIR155HG, MIR1915, MIR197, MIR22, MIR301B, MIR31HG, MIR330, MIR3615, MIR3648-1,
MIR3939, MIR449C, MIR4683, MIR663A, MIS18BP1, MKNK2, MLLT11, MLNR, MMAA, MMP10, MND1, MNMIP1, MOB1A, MOB1B, MOB3A, MOB3B, MORF4L2, MPPED2, MREG, MRM2, MRPL17, MRPL23, MRPL34, MRPL38, MRPL39,
MRPL58, MRPS2, MRPS27, MRPS31, MRPS33, MS4A15, MTDH, MTERF1, MTFR1, MTHFS, MTMR6, MTMR9, MUS81, MYBBP1A, MYCBP2, MYCL, MYO18A, MYO1D, MYO1G, MYSM1, MZT2A, MZT2B, N4BP2, NAA20, NAA80,
NABP2, NADK2, NAE1, NAPB, NBN, NBPF10, NCBP2, NCEH1, NCKAP1, NCKIPSD, NCOA3, NCOA4, NCOR1, NDRG1, NDUFA6, NDUFAB1, NDUFAF4, NDUFB10, NDUFB11, NDUFB7, NDUFB9, NDUFV1, NECAP2, NEDD4, NEK5,
NEK7, NETO2, NEURL3, NFKBIA, NFKBIL1, NFU1, NHEJ1, NIP7, NLE1, NLRX1, NME1, NME1-NME2, NMT2, NMUR1, NOB1, NOC3L, NOCT, NOL11, NOL7, NOL9, NOM1, NOP10, NOXA1, NPPC, NPY1R,
NR2C1, NR4A3, NRG2, NSG2, NSMCE4A, NTAN1, NTRK2, NUDT1, NUDT17, NUP43, NUS1, OCIAD2, OCRL, ODAD1, ODAD3, OLFML3, OMA1, OR2L13, ORC6, OSBPL3, OSBPL7, OSGEPL1, OTUD3, OVCA2, OXR1,
OXTR, P2RY1, P3H4, P4HA1, PABPC4, PAH, PAIP2, PAK1, PAK6, PALM3, PANK2, PARL, PARM1, PARP1, PARP3, PAX5, PAXBP1, PBLD, PCCB, PCDHB7, PCDHGA10, PCDHGA11, PCDHGA12, PCDHGA2, PCDHGA6,
PCDHGA7, PCDHGB7, PCDHGC3, PCGF5, PCNA, PCNX1, PCP4, PDCD11, PDE4A, PDGFD, PDRG1, PDS5A, PDS5B, PDSS2, PDZD9, PEG10, PEX1, PEX5, PFDN4, PFKFB2, PHAX, PHKB, PHTF2, PIGC, PIGH,
PIGO, PIK3AP1, PINK1, PIP5K1C, PIR, PKN3, PKP4, PLCB3, PLEKHA8P1, PLEKHJ1, PLPP3, PLPP6, PLXNB3, PMPCB, PNPLA4, POFUT3, POLM, POLR1F, POLR2C, POLR2D, POLR2H, POLR2J2, POLR2J3, POLR2J4, POLR3A,
POLR3B, POLR3E, POM121, POM121L2, POMT2, POU2F1, PPA2, PPCS, PPFIA1, PPIF, PPIH, PPIL6, PPM1F, PPP1R37, PPP2CB, PPP6C, PPT1, PRAME, PRCD, PRDM1, PRDM4, PRELID1, PREP, PRKAA1, PRKCG,
PRKCQ, PRPF18, PRPF38B, PRPF40B, PRPF6, PRR14, PRRC2C, PRSS21, PRSS30P, PRSS50, PSMB7, PSMC3IP, PSMD6, PSMG4, PTCD2, PTGS2, PTP4A2, PTPN9, PTPRE, PTPRK, PTPRU, PTRHD1, PUDP, PUM1, PUS7L,
PXDC1, PXYLP1, QDPR, QRFP, QRICH1, R3HCC1, RAB11A, RAB11FIP3, RAB12, RAB14, RAB24, RAB2B, RAB33B, RAB3IP, RAB6A, RABGGTA, RAD51D, RADIL, RALGAPA1, RAPGEF3, RARS1, RASGEF1C, RASGRP1, RBBP6, RBM10,
RBM17, RBM19, RBM34, RBM45, RBM47, RCAN2, REEP5, RELT, REPS1, RERG, RETREG2, RFFL, RGMB, RGPD8, RGS9, RHCG, RHOB, RHOC, RHOF, RHOT1, RHOT2, RINT1, RMDN1, RND3, RNF141,
RNF144A, RNF146, RNF150, RNF214, RNF216, RNF216P1, RNF224, RNF7, RNLS, ROM1, ROR1, ROR2, RP9, RP9P, RPAP2, RPGR, RPIA, RPL10A, RPL11, RPL26, RPL26L1, RPL36, RPL36A, RPL36A-HNRNPH2, RPL38,
RPL39L, RPL5, RPLP0, RPN2, RPP14, RPP40, RPRM, RPS15, RPS20, RPS3A, RPS4X, RRAGA, RRP1, RRS1, RSAD1, RSF1, RSL24D1, RTN4R, RUBCN, RUFY2, RUFY4, RWDD3, RWDD4, S1PR4, SAAL1,
SAMD10, SAR1B, SARAF, SCAF11, SCAF8, SCAMP1, SCAP, SCARA5, SCARNA2, SCN2A, SCN3A, SCO2, SCRN2, SDC1, SDHAP3, SEC14L1, SEC62, SECISBP2L, SELL, SELPLG, SEMA3G, SERF2, SERPINB9, SETDB2, SF3A3,
SFI1, SFRP4, SGCE, SGPL1, SGSM3, SGTA, SH3GL1, SH3GLB1, SIPA1, SIRT4, SIRT5, SKA3, SLAIN2, SLC14A2, SLC16A14, SLC16A9, SLC19A2, SLC25A22, SLC25A37, SLC25A4, SLC25A44, SLC25A48, SLC25A5-AS1, SLC25A51, SLC26A6,
SLC27A2, SLC29A3, SLC35B1, SLC35B2, SLC35B4, SLC36A1, SLC37A4, SLC39A1, SLC44A1, SLC50A1, SLC60A2, SLC9A8, SLTM, SMARCC2, SMARCD1, SMCP, SMPD2, SMTNL2, SMYD3, SNAPC3, SNAPC5, SNAR-G2, SNHG11, SNHG12, SNHG20,
SNHG7, SNORA17A, SNORD1C, SNRPD1, SNX10, SNX13, SNX17, SNX19, SOCS2, SORL1, SPART-AS1, SPAST, SPATA20, SPATS2, SPECC1, SPEF2, SPEN, SPG11, SPOCD1, SPOCK1, SPR, SPRYD7, SRGAP3, SRP9, SRRM3,
SRSF4, SRSF9, SRXN1, ST3GAL5, STAG1, STAG2, STAM2, STARD10, STAU2, STEAP1, STEAP1B, STEAP2, STIP1, STK4, STOML1, STRIP2, STX11, STX16, STX16-NPEPL1, STXBP2, STXBP3, STYK1, SUGT1P3, SULF2, SYCE3,
SYNE2, SYNJ2, SYNM, SYS1, SYT17, TAB1, TAF12, TAF15, TAF1C, TAF7, TAFA2, TAMM41, TATDN1, TBC1D1, TBPL1, TBX1, TBX21, TCL1A, TCTN3, TDRD3, TESK2, TEX261, TGM2, THAP3, THAP8,
THOC2, THRAP3, TIGD4, TIMCC, TIMM8B, TIMP2, TIPRL, TLCD1, TLE3, TLL2, TLR10, TLR6, TM2D3, TM7SF3, TMBIM1, TMCO1, TMED3, TMEM106A, TMEM106C, TMEM131L, TMEM145, TMEM175, TMEM179B, TMEM184A, TMEM192,
TMEM35B, TMEM44, TMEM65, TMOD4, TMT1B, TMX4, TNFRSF10B, TNFRSF11A, TNFRSF21, TNR, TOMM20L, TOMM22, TOR2A, TOX4, TP53, TP53I11, TPD52L1, TPGS2, TPH2, TPPP3, TPST1, TRAF6, TRAM1, TRAPPC11, TRAPPC5,
TRAPPC6B, TRIB2, TRIB3, TRPC4AP, TSFM, TSLIG3C, TSPAN6, TTC13, TTC21B, TTC22, TTC33, TTC5, TTLL4, TTYH1, TTYH2, TUBB2A, TUBGCP5, TUFM, TWF1, TWSG1, TXNRD1, TYSND1, TYW3, U2AF1, UBAC1,
UBE2G1, UBE2L6, UBE2O, UBE3D, UBFD1, UBP1, UBR7, UBXN2B, UBXN4, UCK2, ULK3, UQCRC1, USP15, USP2, USP4, USP42, USP53, UTP25, VPS13C, VPS13D, VPS18, VPS26A, VPS36, VPS37D, VPS45,
VPS4A, VPS8, WBP2, WDFY2, WDR41, WDR70, WFDC10A, WIF1, WIPF2, WRNIP1, XTBD1, XYLB, YDJC, YKT6, YLPM1, YME1L1, YTHDF2, ZBBX, ZBTB33, ZBTB39, ZBTB45, ZC3H10, ZC3H12D, ZC3H13, ZC3H7A,
ZC3H7B, ZC4H2, ZCCHC4, ZDHHC1, ZDHHC18, ZDHHC5, ZDHHC8BP, ZFAND4, ZFP36L1, ZMYND12, ZNF114, ZNF140, ZNF180, ZNF212, ZNF219, ZNF25, ZNF266, ZNF268, ZNF280C, ZNF282, ZNF322, ZNF341, ZNF354A, ZNF384, ZNF385A,
ZNF398, ZNF425, ZNF512, ZNF525, ZNF548, ZNF554, ZNF555, ZNF582, ZNF589, ZNF593, ZNF594, ZNF607, ZNF611, ZNF620, ZNF627, ZNF638, ZNF746, ZNF75D, ZNF767P, ZNF772, ZNF783, ZNF786, ZNF815P, ZSCAN12, ZSCAN25
